Organism: Homo sapiens
Source: miEAA, NPInter mature

microRNAs (101):
hsa-miR-1183 hsa-miR-1206 hsa-miR-1226-3p hsa-miR-124-3p hsa-miR-1243 hsa-miR-1252-5p hsa-miR-125a-3p hsa-miR-125b-1-3p hsa-miR-1271-3p hsa-miR-1272 hsa-miR-129-5p hsa-miR-1291 hsa-miR-1299 hsa-miR-1301-3p hsa-miR-130b-3p hsa-miR-132-3p hsa-miR-138-2-3p hsa-miR-140-3p hsa-miR-141-3p hsa-miR-145-3p hsa-miR-147a hsa-miR-147b-3p hsa-miR-148a-3p hsa-miR-1538 hsa-miR-15a-3p
hsa-miR-15b-3p hsa-miR-16-1-3p hsa-miR-18a-3p hsa-miR-195-3p hsa-miR-199a-5p hsa-miR-199b-5p hsa-miR-19a-3p hsa-miR-19b-1-5p hsa-miR-21-3p hsa-miR-212-3p hsa-miR-224-5p hsa-miR-2278 hsa-miR-24-2-5p hsa-miR-25-3p hsa-miR-26b-3p hsa-miR-28-3p hsa-miR-29a-3p hsa-miR-29a-5p hsa-miR-29b-2-5p hsa-miR-29c-3p hsa-miR-302c-3p hsa-miR-3065-3p hsa-miR-31-3p hsa-miR-3127-5p hsa-miR-3138
hsa-miR-3146 hsa-miR-3174 hsa-miR-3188 hsa-miR-32-3p hsa-miR-320a-3p hsa-miR-320b hsa-miR-320c hsa-miR-320d hsa-miR-338-3p hsa-miR-363-3p hsa-miR-367-3p hsa-miR-378c hsa-miR-424-3p hsa-miR-4251 hsa-miR-4261 hsa-miR-4273 hsa-miR-4279 hsa-miR-4289 hsa-miR-4291 hsa-miR-4319 hsa-miR-432-3p hsa-miR-4324 hsa-miR-4325 hsa-miR-4326 hsa-miR-4429
hsa-miR-455-3p hsa-miR-495-3p hsa-miR-497-3p hsa-miR-508-3p hsa-miR-509-3p hsa-miR-512-3p hsa-miR-514a-3p hsa-miR-514b-3p hsa-miR-5195-3p hsa-miR-539-5p hsa-miR-545-3p hsa-miR-549a-3p hsa-miR-5688 hsa-miR-579-3p hsa-miR-580-3p hsa-miR-593-3p hsa-miR-613 hsa-miR-626 hsa-miR-670-3p hsa-miR-7-1-3p hsa-miR-7-2-3p hsa-miR-92a-1-5p hsa-miR-92b-3p hsa-miR-93-3p hsa-miR-942-5p
hsa-miR-96-3p

microRNA set: SLC39A9
